Set: gata3
Organism: Homo sapiens
Source: Harmonizome dataset GeneRIF Biological Term Annotations
Set type: biological term
Association: gene-biological term associations from literature-supported statements describing functions of genes
Measurement: association by literature curation
GATA binding protein 3. This gene encodes a protein which belongs to the GATA family of transcription factors. The protein contains two GATA-type zinc fingers and is an important regulator of T-cell development and plays an important role in endothelial cell biology. Defects in this gene are the cause of hypoparathyroidism with sensorineural deafness and renal dysplasia. [provided by RefSeq, Nov 2009] (NCBI Entrez Gene Database, 2625)

Genes (90):
- AHR (aryl hydrocarbon receptor)
- AKAP13 (A-kinase anchoring protein 13)
- ANGPT1 (angiopoietin 1)
- AR (androgen receptor)
- ASH2L (ASH2 like, histone lysine methyltransferase complex subunit)
- BRCA1 (BRCA1 DNA repair associated)
- BRCA2 (BRCA2 DNA repair associated)
- CARD11 (caspase recruitment domain family member 11)
- CASP14 (caspase 14)
- CCND1 (cyclin D1)
- CD34 (CD34 molecule)
- CD40LG (CD40 ligand)
- CD8B (CD8 subunit beta)
- CDK2 (cyclin dependent kinase 2)
- CDKN2A (cyclin dependent kinase inhibitor 2A)
- CDKN2C (cyclin dependent kinase inhibitor 2C)
- CREBBP (CREB binding lysine acetyltransferase)
- CSF3 (colony stimulating factor 3)
- CTLA4 (cytotoxic T-lymphocyte associated protein 4)
- DBH (dopamine beta-hydroxylase)
- DLL1 (delta like canonical Notch ligand 1)
- ELAVL1 (ELAV like RNA binding protein 1)
- ESR1 (estrogen receptor 1)
- ESR2 (estrogen receptor 2)
- ETS1 (ETS proto-oncogene 1, transcription factor)
- FBXW7 (F-box and WD repeat domain containing 7)
- FOXA1 (forkhead box A1)
- FOXP3 (forkhead box P3)
- FSCN1 (fascin actin-bundling protein 1)
- GATA3 (GATA binding protein 3)
- GATA6 (GATA binding protein 6)
- GBX2 (gastrulation brain homeobox 2)
- GFI1 (growth factor independent 1 transcriptional repressor)
- GFI1B (growth factor independent 1B transcriptional repressor)
- GZMB (granzyme B)
- HAND2 (heart and neural crest derivatives expressed 2)
- HDAC1 (histone deacetylase 1)
- ICAM1 (intercellular adhesion molecule 1)
- IFNG (interferon gamma)
- IL11 (interleukin 11)
- IL12A (interleukin 12A)
- IL13 (interleukin 13)
- IL18 (interleukin 18)
- IL4 (interleukin 4)
- IL5 (interleukin 5)
- ITGA2 (integrin subunit alpha 2)
- JUN (Jun proto-oncogene, AP-1 transcription factor subunit)
- KLK1 (kallikrein 1)
- KMT2A (lysine methyltransferase 2A)
- KRT16 (keratin 16)
- LCK (LCK proto-oncogene, Src family tyrosine kinase)
- MAF (MAF bZIP transcription factor)
- MAFB (MAF bZIP transcription factor B)
- MAPK14 (mitogen-activated protein kinase 14)
- MKI67 (marker of proliferation Ki-67)
- MMP28 (matrix metallopeptidase 28)
- MUC1 (mucin 1, cell surface associated)
- MYB (MYB proto-oncogene, transcription factor)
- NBL1 (NBL1, DAN family BMP antagonist)
- NFATC1 (nuclear factor of activated T cells 1)
- NFKB1 (nuclear factor kappa B subunit 1)
- NOTCH1 (notch receptor 1)
- NR3C1 (nuclear receptor subfamily 3 group C member 1)
- PAEP (progestagen associated endometrial protein)
- PIP4K2A (phosphatidylinositol-5-phosphate 4-kinase type 2 alpha)
- POU5F1 (POU class 5 homeobox 1)
- PTEN (phosphatase and tensin homolog)
- PTGDR2 (prostaglandin D2 receptor 2)
- PTH (parathyroid hormone)
- REL (REL proto-oncogene, NF-kB subunit)
- RUNX3 (RUNX family transcription factor 3)
- S100P (S100 calcium binding protein P)
- SMAD4 (SMAD family member 4)
- SPIB (Spi-B transcription factor)
- SPINK5 (serine peptidase inhibitor Kazal type 5)
- STAT3 (signal transducer and activator of transcription 3)
- STAT6 (signal transducer and activator of transcription 6)
- TAL1 (TAL bHLH transcription factor 1, erythroid differentiation factor)
- TBX21 (T-box transcription factor 21)
- TCF3 (transcription factor 3)
- TCF7L2 (transcription factor 7 like 2)
- TEK (TEK receptor tyrosine kinase)
- TGFBR3 (transforming growth factor beta receptor 3)
- TGM4 (transglutaminase 4)
- TP63 (tumor protein p63)
- TTF1 (transcription termination factor 1)
- UPK2 (uroplakin 2)
- USP21 (ubiquitin specific peptidase 21)
- WNT11 (Wnt family member 11)
- WNT8B (Wnt family member 8B)
